Phenotype: dilated distal convoluted tubule
Species: Mus musculus
Database: Mouse Genome Informatics, Mammalian Phenotype annotations of single-gene genotypes
Description: stretched or widened aperture of the luminal space of one or more of the distal convoluted kidney tubules
Identifier: MP:0009051
Synonyms: dilated distal convoluted kidney tubules; dilated distal convoluted renal tubules; dilated distal convoluted tubules; dilated distal renal tubules; distal convoluted tubule dilation; distal convoluted tubule ectasia
Parent terms: is a dilated renal tubule; is a abnormal distal convoluted tubule morphology

Genes whose perturbation gives this phenotype (7):
- Clcnkb (chloride channel, voltage-sensitive Kb): Clcnkb<tm1.1Doel>/Clcnkb<tm1.1Doel> PMID:27335120
- Wwtr1 (WW domain containing transcription regulator 1): Wwtr1<tm1Whun>/Wwtr1<tm1Whun> PMID:17251353
- Bcl2 (B cell leukemia/lymphoma 2): Bcl2<tm1Sjk>/Bcl2<tm1Sjk> PMID:8402909; Bcl2<tm1Tsu>/Bcl2<tm1Tsu> PMID:7812968
- Fgfr2 (fibroblast growth factor receptor 2): Fgfr2<tm2.3Dsn>/Fgfr2<+> PMID:11274405
- Hsd11b2 (hydroxysteroid 11-beta dehydrogenase 2): Hsd11b2<tm1Yko>/Hsd11b2<tm1Yko> PMID:10074485
- Nphp3 (nephronophthisis 3 (adolescent)): Nphp3<pcy>/Nphp3<pcy> PMID:1883968
- Nphs1 (nephrosis 1, nephrin): Nphs1<tm1Ktry>/Nphs1<tm1Ktry> PMID:11136707
